PFOCR Pathways 2023
Organism: Homo sapiens
Source: Enrichr
Each entry lists genes read from a pathway figure of a published paper.

NOTCH3, NOTCH1, FLT1, NOTCH2, MAG, GC, VEGFA (PMC3890531 F5)
GSK3B, JUN, LRP6, FOS, LRP5, DAAM1 (PMC3367549 F2)
BMPR2, SMAD5, SMAD4, SMAD1, SMAD7, SMAD6 (PMC3367549 F4)
GSK3B, APC, MAP2, MAP1B, RAC1, DKK1 (PMC3367558 F1)
PAK1, APC, RAC1, MUSK, WNT3 (PMC3367558 F2)
INSR, MAK, VAMP2, GRB2, RS1 (PMC7403206 F3)
FOXP1, RASA1, PAK1, JAK3, JAK1, FOXO1, CDC42, GABPA (PMC3367861 F1)
STAT3, PTEN, GRB2, MTOR, EGFR (PMC6734673 F2)
SMAD3, SMAD2, RHEB, GGH, IGF1, TSC2, MTOR, JAK2 (PMC3368374 F1)
CYP27A1, CYP27B1, VDR, CYP24A1, CYP2R1, GC, DHCR7 (PMC3368918 F1)
CD86, CD40, FAS, CD80, CD28, VCAM1, ICAM1, ICOS (PMC3369606 F2)
PIK3CA, AKT3, AKT1, AKT2, PTEN, PDK1, MTOR (PMC3370283 F2)
PROC, TF, APC, TRF, FN1, PLAT, PLG, FGA (PMC3370396 F6)
RHOA, BMP2, SMAD4, NOG, MYC, CHAD, SKP1, DCN (PMC3371699 F4)
SMAD5, SOCS1, CD4, DNMT1, FOXP3, ITK, IL2 (PMC6317263 F2)
SMAD3, SRC, EGF, SMAD4, FER, FGFR1 (PMC3372896 F3)
NOTCH3, RARS1, IL6, PPARA, APOE (PMC3374082 F7)
GRM3, PSD, ERBB4, NRG4, NRG1, NRG2, NRG3 (PMC3374856 F3)
TRAF6, FADD, NFATC1, TAB2, TAB1 (PMC3375273 F6)
GAS1, GSC, AKT1, VRK1, PTEN, NOS1, AAK1, NOS2 (PMC3375679 F2)
SRC, FBXW7, JUN, MYC, RAC1, MTSS1, HES5 (PMC3375870 F1)
RHEB, TSC2, TSC1, RICTOR, MTOR (PMC3376380 F1)
CR1, SRC, CR2, STAT3, PTEN, MTOR (PMC3376449 F1)
SAP130, SYK, CARD9, BCL10, PLCG2 (PMC4002809 F2)
EDNRA, EDN1, PLCB4, DLX5, DLX6, PLCB3, GNAI3 (PMC3376493 F4)
USP15, SMURF2, SMURF1, WWP1, NEDD4L (PMC3376735 F2)
BCR, STAT1, H2-M3, IFNG, VHL, MMUT, HLA-G, ICAM1 (PMC3376977 F2)
ACE2, TF, TRF, TRAF6, MAK, HIF1A, TLR3 (PMC8047580 F3)
NUB1, SENP8, IL6, CUL1, FADD, TLR4 (PMC3378042 F2)
CETP, LPL, HMGCR, APOA4, CYP7A1, CD36 (PMC3378544 F4)
RELA, CASP8, TRADD, REL, FADD, TRAF2, TAB2 (PMC3380218 F1)
PFKFB3, TBC1D1, PFKFB2, TSC2, CD36, MTOR (PMC5722193 F2)
IL33, MYD88, IRAK1, IRAK4, SIGIRR (PMC3380518 F1)
XBP1, BCL2, BAX, CASP3, TRAF2, ATF6, ATF4 (PMC3381108 F2)
CD86, CD40, TSLP, STAT4, CD80 (PMC3381230 F2)
SOCS3, IRF1, SOCS1, STAT1, CXCR4, TLR3, JAK2 (PMC3382127 F7)
CXCL10, IL20, PROCR, SERPINF2, BLNK, TACR1, CCL18, STAT5A (PMC3382223 F3)
MMP7, DEFA5, DEFA6, DEFA3, DEFA4, DEFA1 (PMC3382229 F5)
ENDOG, DIABLO, APAF1, BAX, FADD, BID (PMC3382253 F3)
ELF2, RHEB, TSC2, TSC1, PDK1, MTOR, ATF4 (PMC7432514 F3)
